Organism: Danio rerio
Source: Alliance of Genome Resources disease annotations
Evidence codes: IEA electronic annotation

Associated genes (13):
- mhc2dab (major histocompatibility complex class II DAB gene): implicated via orthology, IEA based on HLA-DRB1 (Hsa)
- tnfa (tumor necrosis factor a (TNF superfamily, member 2)): implicated via orthology, IEA based on TNF (Hsa)
- cfbl (complement factor b, like): marker via orthology, IEA based on CFB (Hsa)
- mhc2dbb (major histocompatibility complex class II DBB gene): implicated via orthology, IEA based on HLA-DRB1 (Hsa)
- il1rl1 (interleukin 1 receptor-like 1): marker via orthology, IEA based on IL1RL1 (Hsa)
- il1fma (interleukin-1 family member A): marker via orthology, IEA based on IL37 (Hsa)
- mhc2d8.45b1 (major histocompatibility complex class II d8.45b1): implicated via orthology, IEA based on HLA-DRB1 (Hsa)
- tnfb (tumor necrosis factor b (TNF superfamily, member 2)): implicated via orthology, IEA based on TNF (Hsa)
- mhc2dcb (major histocompatibility complex class II DCB gene): implicated via orthology, IEA based on HLA-DRB1 (Hsa)
- cfb (complement factor B): marker via orthology, IEA based on CFB (Hsa)
- bfb (complement component bfb): marker via orthology, IEA based on CFB (Hsa)
- mhc2dgb (major histocompatibility complex class II DGB gene): implicated via orthology, IEA based on HLA-DRB1 (Hsa)
- il1b (interleukin 1, beta): marker via orthology, IEA based on IL1B (Hsa)

Disease: paracoccidioidomycosis
A primary systemic mycosis that results in systemic fungal infection located in mucosa, located in lymph nodes, located in bone, located in skin or located in lungs, has material basis in Paracoccidioides brasiliensis.
Identifier: DOID:12662
Synonyms: mucocutaneous-lymphangitic paracoccidioidomycosis; paracoccidioidal mycosis; paracoccidioidomycoses; South American blastomycosis
Parent terms: is a cutaneous mycosis; is a primary systemic mycosis; is a bone disease; is a cellulitis; is a lung disease; is a lymph node disease
